eukaryotic initiation factor 4E binding
Bos taurus, Gene Ontology annotations

Binding to eukaryotic initiation factor 4E, a polypeptide factor involved in the initiation of ribosome-mediated translation.

Identifier: GO:0008190
Synonyms: eIF4E binding
Parent terms: is a translation initiation factor binding
Aspect: molecular function
Evidence codes: IBA biological aspect of ancestor; IEA electronic annotation; ISS sequence or structural similarity

Genes annotated directly (7):
- ANGEL1 (angel homolog 1): enables, ISS; IEA
- C14H8orf88 (chromosome 14 C8orf88 homolog): enables, IBA
- EIF4EBP1 (eukaryotic translation initiation factor 4E binding protein 1): enables, IEA; ISS; IBA
- EIF4EBP2 (eukaryotic translation initiation factor 4E binding protein 2): enables, IEA
- EIF4EBP3 (eukaryotic translation initiation factor 4E binding protein 3): enables, IEA; IBA
- EIF4G1 (eukaryotic translation initiation factor 4 gamma 1): enables, ISS; IEA
- LARP1 (La ribonucleoprotein 1, translational regulator): enables, IEA
